Organism: Homo sapiens
Source: ChEA3 tissue library, liver
Content: genes co-expressed with the factor in samples of this tissue

Co-expressed genes (300):
ZGRF1, H2BC27P, RNF144A, H1-4, HES6, H2AC18, KIF5A, WDHD1, H1-3, NBAS, H3C4, PHF6, DCP2, H1-2, CENPE, KIT, PISD, TFRC, DHX9, KBTBD8, HNRNPA1, SYCP2L, ZNF730, BRCA2, AF131215.1,
BLM, JARID2, IGF2BP1, PLK4, MCM10, POLQ, SIGLEC6, CRYBA4, LARS1, NUP43, HPGDS, LXN, ASIC4, CDC25A, TAF4B, IL9R, SOFU1, LRPPRC, RP11-381E24.4, DNAJC6, FBXO5, TRIM67, WSCD2, RHAG, H1-5,
ZNF724, USP24, QTRT1P1, BMP2K, RP11-107K17.2, CENPF, SUV39H2, GTF3C3, TPR, KCNH2, SLC25A14P1, ZNF8-ERVK3-1, MAS1LP1, ITGA4, CFAP77, RPS6, KIF15, NCAPG, TTK, RSL24D1P8, SUPT16H, RP11-575G13.2, DPY19L2P1, ANAPC1, KIF18A,
RIF1, IFNK, IARS1, PRG2, DPRXP1, DCAF16, RBL1, ATP6V0A2, SEPTIN14P12, ANK1, GAD1, ORC1, CPAP, HMGB3P27, MATR3, HELLS, XRCC5, RPS12, RP11-20B24.3, CCNA2, ASPM, KREMEN1, MSH6, OR2AT4, H2AC21,
SLC25A37, KIF20B, H2BC14, SACK1A, RPS3A, EXOSC9, KIF11, PLCG2, LDB1, ZNF850, DBF4, SPTA1, RP11-474L11.5, PPIP5K2, RPL10A, SLC25A21, HAUS6, LMO2, SPN, TAS2R64P, CPSF3, PRPF40A, SCML2, CTB-78O21.1, KNTC1,
CA8, IMPDH2, HFM1, RANBP2, RPL7, KNL1, RP11-549L6.2, HLTF, SF3B3, PPAT, VRK1, AC004381.6, AUNIP, RP11-432B6.1, EIF3D, XPO4, CHRNG, LMNB1, FUBP1, NUDT4, ARHGAP19, AC005042.2, ERFE, KDM1A, ANKRD18B,
RPL27P12, KDM3B, VWA5A, FZD3, HEATR1, AMMECR1, ANKRD27, ARL4A, EIF3M, NTRK1, ITM2BP1, NUP93, GCM2, NUP133, CKAP5, SMARCA5, WNK3, MCM8, CEP85, RPS23, MYH10, TEX15, PCNA, FANCD2, SMC2,
CHD7, RPL11, KIF14, PRG3, OR10Z1, MMS22L, TOP2A, HBBP1, NDUFA5P2, ERI1, DHX15, SPTB, RP11-381E24.1, RP4-814D15.1, SRSF1, TTF2, CENPI, SDHCP3, ATP11B, IPO5, MTFR2, GINS1, EXO1, ZNF551, SASS6,
H4C5, RPL13A, CHD4, ZNF207, BNIP3P38, RP11-506H20.2, CHEK1, ZNF518B, SHLD2P2, NUDT4B, NUDT4P2, HMGB1P30, FANCB, MFHAS1, MTREX, GBGT1, TMPO, RAVER2, SMARCAD1, RFESD, CELA2B, FANCI, OR8G3, ZNF714, DLGAP5,
ADD2, ALS2, ERCC6L, CENPU, VN1R42P, MCM4, SNX18P7, AKAP4, EIF3A, SNX5, BTRC, PIP5K1B, PLLP, HMMR, ATP5MFP1, NASP, DTL, NAA15, NRSN1, NPM1, AC002366.3, EPB41, GDPD1, UBAC1, ARHGAP11A,
NUP107, TRIM59, CDCA2, TICRR, H2BC9, GCSAML, RAG2, G3BP1, BCAT1, RP11-177N22.2, KATNBL1P3, RP11-65B23.5, PDCD11, ABHD17AP3, CLCN3, SLC10A4, TET1, KIF24, CPA3, GPR52, COL6A5, RP13-228J13.6, DPY19L2, MSH2, CHST10,
TGS1, TTC27, SNX6P1, RPL14, SKA1, STRBP, TAS2R63P, PCNPP1, AC005477.1, AGPAT5, ZNF175, CSNK1G2P1, RP11-174F8.1, HBG2, RPSAP13, ICAM4, GAPVD1, HASPIN, BORA, ESCO2, ST8SIA6, EIF3E, RBBP8P1, H2AC7, YOD1

Transcription factor: LIN28B (lin-28 RNA binding posttranscriptional regulator B)
